GO term: dAMP kinase activity
Species: Rattus norvegicus
Database: Gene Ontology annotations
Description: Catalysis of the reaction: dAMP + ATP = dADP + ADP.
Identifier: GO:0047506
Synonyms: (deoxy)adenylate kinase activity
Parent terms: is a deoxynucleoside phosphate kinase activity, ATP as phosphate donor
Aspect: molecular function
Evidence codes: IEA electronic annotation; ISO sequence orthology; ISS sequence or structural similarity

Genes annotated directly (3):
- Ak9 (adenylate kinase 9): enables, ISO
- Ak1 (adenylate kinase 1): enables, ISS; IEA; ISO
- Ak4 (adenylate kinase 4): enables, ISS; IEA; ISO
